Organism: Canis lupus familiaris
Source: Gene Ontology annotations
Aspect: biological process
Evidence codes: IBA biological aspect of ancestor; IEA electronic annotation

Genes annotated directly (1):
- SIPA1L3 (signal induced proliferation associated 1 like 3): involved in, IBA; IEA

Genes annotated directly: involved in, IEA (4):
- FBF1 (Fas binding factor 1)
- FERMT1 (FERM domain containing kindlin 1)
- FRMD4A (FERM domain containing 4A)
- FRMD4B (FERM domain containing 4B)

Further genes annotated to more specific terms (8):
OPHN1, CDC42, MYO9A, NHERF1, CAMSAP3, RHOA, SH3BP1, SYNE4

GO term: establishment of epithelial cell polarity
The specification and formation of anisotropic intracellular organization of an epithelial cell.
Identifier: GO:0090162
Parent terms: is a establishment of cell polarity
Child terms with annotated genes: establishment of epithelial cell apical/basal polarity (8)
